NCOA1 (nuclear receptor coactivator 1) (part 4 of 6)
Homo sapiens, GTRD 20.06

Method: at least one ChIP-seq meta-cluster of the factor in the promoter, -1000 to +100 bp from the transcription start site

Bound genes, continued:
AP000763.4, ENSG00000268400, LOC107985126, FIS1, TMEM191A, MT-TR, ARFIP1, TSFM, TRIM14, GATB, NDUFA2, ENSG00000204709, MIR4312, SMURF1, TNFRSF11B, YIF1B, EEF1AKMT2, WDR19, TPH2, GNE, FEM1A, LINC01844, LOC105375070, MGAT5B, PABPC4,
FRS3, ZCCHC10, PELI2, GBA2, AC018752.1, HNRNPUL2-BSCL2, SNORA50C, ENSG00000250350, H3P32, RPP14, LOC105372738, RNF103, PABIR2, ARVCF, YWHAZ, ZNF708, LOC124904048, RNU6-259P, DDX27, ENSG00000249901, FLVCR1, AL132857.1, DNAAF1, PIK3CD, CTAGE13P,
TCEANC2, GALT, AC078802.1, RN7SL335P, VTRNA1-2, ENSG00000229672, ZNF892, ENSG00000257767, ENSG00000230530, ENSG00000111850, GTF2H4, ZNF484, WWC1, ENSG00000279730, LOC124904546, AC119427.1, LINC00958, OSBPL3, SNX15, AHCYL1, AC005523.1, HCFC2P1, TMC5-AS1, RNPS1, SCTR-AS1,
FBXL12, LCOR, S100A11, PIM3, CECR2, AC104794.3, PHF20, ATF4, ENSG00000267340, MIR5588, ENSG00000260774, RNU6-821P, LINC00939, SSU72, DNAAF5, FTL, RN7SL275P, RUFY1, MRPL57P6, XKR4, TRMT44, SYNM, GABRR1, UBAC1, RNF169,
EPB41L5, METTL15, FOXJ2, C1QTNF1, NBPF11, ABRAXAS2, ENSG00000259088, AC025030.2, SIRAL2, SH3BGRL2, VIRMA-DT, ADH5, RBM27, AC069185.1, POLR1H, TRAJ12, LRRC37B, ZW10, AC084117.1, PGBD1, KCNN1, AL357172.1, ZNF546, GNAI1, AC107294.1,
THAP12, ZNF354B, LDOC1, MED12L, ABCA6, GCC2, DALRD3, EXOSC1, CROCC2, ENSG00000280158, CRELD2, NASP, MIR1273C, DDX19A-DT, SLC7A11, PIGQ, MCCC2, ENSG00000132204, ENSG00000270876, ZNF843, ENSG00000267110, CHDH, RNU6-754P, COPS4, BET1L,
GFER, PKNOX1, ENSG00000261811, PDE1A, AKR7A2, ABHD10, LINS1, CCT6P1, RASAL1, SLC30A10, NELFE, CIZ1, CGGBP1, ENSG00000250264, SBK3, ENSG00000279430, BEST1, PCBP1, ABCA10, SH3YL1, CIART, PPFIBP1, AK4, FZD4-DT, WSCD1,
TMEM82, SNHG12, IPO11, MYPOP, RBMXL1, NPPB, IRX5, ENSG00000250771, RAMP1, ITPA, TMEM43, HDAC7, MAGI1, NEDD8-MDP1, ADK, AC092279.1, SPINT3, PAFAH1B2, TOM1L1, KANSL1, AP001025.1, G3BP1, PSMD4, GPM6A, COL9A2,
ENSG00000257725, ARPP21-AS1, ENSG00000225418, CBX1, VIPAS39, CYP4F8, TMEM132B, ENSG00000258311, PGM3, CLSPN, DNAJB6P1, LRATD2, ENSG00000259646, RPL7L1, ENSG00000251604, SNX10-AS1, GLTC1, HBD, NATD1, DIP2A, KDM4B, CCDC90B, N4BP2, ENSG00000116957, ITK,
CINP, CUL3, SLC25A1, AP003096.1, ING1, TERF2, LINC01337, SERPINB7, LOC100533706, ENSG00000278694, MIR4281, RFWD3, CETN3, ENSG00000215878, MFN2, CLIC1, SLC18A2-AS1, ENSG00000229473, IPO5, LRAT, LRP1, CAPN15, YY1, ENSG00000258539, RNU6ATAC18P,
PPAN-P2RY11, AC093512.1, RERG-AS1, RPS4XP16, FBXO16, CA2, LOC101929130, TRAPPC11, LINC02248, AC090970.2, ARMH3, DMXL2, OR9A1P, RPL21P42, AC015795.1, ENSG00000253133, ERBIN, RNU4-75P, MXI1, TPM4, RTL8A, AMD1, MTNAP1, DUSP2, CFAP99,
ATF7IP, TBCB, CUL9, ARPP21, KLRC1, ADAM18, ENSG00000141858, MIR4460, STK38L, GGTA1, CCDC80, RPL12, RNU6-319P, M1AP, SNAP23, ATP10B, FARSA, PAQR8, ZER1, MTCYBP34, GRHL1, TOMM22, GNL3L, FBXL18, ZNF530,
CIAO3, TRBV11-3, CASQ1, LINC01124, AL356017.1, PDPK1, ACER1, MYORG, IDH3B, ADARB2, CASKIN1, PRDM8, ABCC6, AC096745.2, ADD1, SLC2A13, GATD1-DT, POU5F1, SLC35A4, ARMC1, CAP2, POLDIP2, ZNF688, ENSG00000244301, UBE2R2,
SNCB, BTBD10P1, ABCA2, MEX3B, IGSF9, TWSG1, ENSG00000271853, LINC01990, C17orf113, CATSPERG, UNC50, FAM168B, ENSG00000254929, RAB1A, AL139349.1, KMT2D, ENSG00000224614, AL360089.1, WFIKKN2, RN7SL68P, ENSG00000260526, LDHD, ZNF527, POLR3B, PCDHGA3,
EIF1AD, UBE3A, PPP1R3E, MIR4999, ABCA5, PLS1P1, LOC124901612, VWA1, ENSG00000244560, AC064836.3, CCNL1, XRCC5, UPF2, RWDD1, LOC124906712, ENSG00000233820, FHOD1, RASSF5, ENSG00000260018, FBXO36, POLR2J, OCEL1, TCHP, METTL14, ZRANB2,
ENSG00000255790, MADCAM1, PKIB, SYCE2, SCARNA2, SLC9D1, ENSG00000255517, KCTD21-AS1, THAP9-AS1, LUC7L2, NOC2LP1, TAF3, CREB1, C3orf18, MORN1, USP3-AS1, LOC101927588, FKRP, MANEAL, GAS2, LINC02772, ZNF609, GPR137, ENSG00000279126, LINC01637,
NUBPL, ENSG00000258358, CST3, RNASE3, LOC100128770, TBK1, H2AC17, SGPP2, GRPEL1, PAPOLG, TFPT, USP2, GNA15-DT, ETV5, CCDC125, HS3ST1, CENPW, FAN1, CRACDL, RPL27AP3, AC010976.1, DNAH3, MAF, AC010327.5, ANP32B,
HSF2BP, PNRC2, PLAGL2, PLBD1-AS2, ATN1, RPL17-C18orf32, RECQL5, ARID3A, AC007527.1, ECSIT, TDRKH-AS1, MIR619, ENSG00000232728, INPP5F, ENSG00000229988, TKT, FOXO3, GRN, HSPA8, HSP90AA1, TMBIM6, DDX60L, OPN3, P4HTM, ENSG00000260729,
VAV1, ELOVL5, ENSG00000250770, SCUBE1-AS1, AP003392.4, HIGD2B, ATG2B, ENSG00000225746, VRTN, CREB3L4, WIF1, PA2G4, PNPLA2, ENSG00000231184, RAET1L, LINC00536, ITGB1BP2, RBM39, ENSG00000257062, FGD5, AC013726.1, WDPCP, MC5R, CEACAM16-AS1, GXYLT1,
ENSG00000244239, MAD2L1BP, GALNT5, NUP54, LRRC37A3, NHERF2, RHOC, MRPS28, C3orf80, MVK, TECRL, FOXA3, ENTPD6, PRDX4, MIR3667HG, MLLT6, DUSP5, RNU6-1271P, SULT2B1, BHLHE40, ZNF487, ENSG00000140650, ENSG00000249486, ENSG00000280023, TIPE3,
PURA, SRSF7, ALKBH4, ENSG00000200649, ZNF107, SMAP1, CORO1C, HOXA5, RN7SL672P, RDH10, NCOA2, CPVL, NEO1, ENSG00000283635, ASMER1, ZNF225-AS1, RIMS2, BBS9, RPH3AL, RPAP2, SLC25A45, SLC25A15, GNPTAB, SNORD84, PRMT5-DT,
TTC5, SYT14, TMEM14C, TMC5, ILKAP, PDZD11, SALL2, TLE3, ENSG00000252410, ENSG00000204403, ENSG00000230157, TMOD3, RAD54L, DNAJC24, HLF, AC233280.1, ZNF696, FBXW5, LRRC8A, H2AC21, RASSF7, ACOX1, SSTR5-AS1, TRIM62, LDHB,
UBL7-DT, MIR4757, AP003550.1, ENSG00000248924, UBQLN4, SLC10A3, UACA, FSIP1, TXK, TANGO2, NFYB, FAM168A, SLC48A1, AC092117.1, ERICH3, ENSG00000272562, CDC20-DT, CATSPERE, AL133445.2, STEAP1, MAP4K4, SLC19A1, ENSG00000258107, RAB30-DT, AC005342.1,
RNY4P16, MYBPC2, ZNF517, DVL3, KIF9, KANTR, BDH2, MAP3K2, AC074050.2, RPL7P45, ATP1A1, GABARAPL1, FAM174A-DT, CCDC177, CCDC144CP, AC011731.1, NT5C1B, TSSK6, ZNF182, NUP62, SAMD10, UBE2E2-DT, ENSG00000227663, CCK, AC018761.4,
DNAJC5B, RAB8B, C9orf72, FAM162B, ZSWIM1, CTNS, AGMAT, LINC03023, NUP153, AC074032.1, SERPINE2, PDLIM1, DDX19B, ENSG00000215296, AL139230.1, B3GALT4, TMEM237, ENSG00000225850, MUCL1, ENSG00000234695, LOXL1, LOC100288073, FLAD1, FLYWCH1, PRKCZ,
BBS7, PACSIN2, LINC01775, BCL7C, MRPL11, PSAP, ENSG00000240513, USP10, ERGIC1, TPK1, RNA5SP230, CXCL8, H6PD, NRSN1, COX16, ENSG00000177822, GCA, RNLS, FGF17, RNU6-160P, RPS18, RNF146, Z93241.1, ENSG00000250692, RBMX,
ENSG00000232065, RBM17, RCAN2-DT, OSGEPL1-AS1, RNU12, C11orf98, CDKAL1, HIKESHIP2, AC005332.4, ABHD12, SFTA2, FBXO33, MIR6853, TBX1, LNPK, AL360268.2, ENSG00000272772, RNU6-645P, TDRD3, HOTAIR, AC090630.1, ENSG00000239465, CECR3, TTYH1, SNORD42B,
ENSG00000263709, ENSG00000233333, RPL23AP7, ENSG00000247199, PCNX1, ENSG00000279329, TTLL9, TP53INP1, TCEAL9, CCDC170, ENSG00000272734, TEAD3, MIR130AHG, ENSG00000275784, TAF5L, MIR4521, DHDDS, AC099343.2, ZNF780A, CFAP65, ZNF280C, EPS8L1, PSMG3, CC2D2B, POLA2,
CST5, PTGER2, SPPL2A, AC076968.1, IL23R, ZNF436, CANX, ENSG00000279584, RNU1-142P, RAB14, PLEC, SNX3, EOLA2, TRIM50, PNKD, RN7SL546P, H3-3A, STX2, JADE2, GRM7-AS1, COQ3, KAAG1, MAP2K2, SRXN1, CDC37L1,
TMEM108, UPF1, ENSG00000255121, HNRNPL, ENSG00000238166, ATG7, CSF1, IL17RB, SKIC2, LINC03015, FER, MIR762, APOL1, RNA5SP121, MFSD6, MCIDAS, RNU6-1278P, INTS7, ENSG00000235819, ADAMTS1, ENSG00000217801, LYPLA2, SEC24B, LLGL1, CAPG,
ENSG00000260420, MIR181C, EEF1E1, ENSG00000270419, LPCAT4, ENSG00000223353, HEIH, ASB8, SNX25, ZNF503, ENSG00000256128, ZMIZ1, TRMO, MBD3, RNU7-45P, ENSG00000260233, PIGB, FPGS, RBMS3, AL731571.1, ENSG00000259171, ENSG00000257604, ZNF473, COPRS, AC006566.1,
COA6-AS1, ENSG00000226810, ALKBH3-AS1, LBH, RIGI, NUTF2, LINC01116, FCAMR, ZNF254, ENSG00000244619, RNU7-124P, MIR4507, NT5DC1, DYNLT2, UAP1L1, ZNF594, AC019254.1, HDAC6, FNDC7, SRMS, BARD1, AL391069.3, ENSG00000257830, RN7SKP192, UBE4B,
MIS18BP1, ENSG00000271849, ENSG00000259544, NAXE, NGEF, ZNF763, SLC16A3, ENSG00000260285, ENSG00000257343, CFLAR-AS1, SLC29A2, TMEM131, PCGF3-AS1, SRM, ENSG00000253966, ENSG00000279677, CHLSN, PRKAB2, A2M, ME1, PRKCE, PEX14, MFAP3, CREB3L1, IL18RAP,
ENSG00000236021, ENSG00000231154, ENSG00000248751, MRPL42, AGPAT3, ITGB1BP1, GRAMD2B, PPCS, RNU6-454P, LOC102606466, PDF, AP001269.4, PTPN13, AC005332.3, RN7SL308P, ENSG00000258777, MTND4P33, PGLS, ENSG00000234962, DMPK, FABP5P3, SREK1IP1, YAE1, FYRD1, AL031123.2,
MSH6, ATMIN, AC239800.2, RNU5D-1, MIR2117HG, LOC107987014, PACRG, KCNAB1, RNU2-4P, RALA, DHX36, ENSG00000227492, AJ003147.1, GPR17, EFHD2, CD276, ZNF232, AC004233.3, APC2, TRA2A, SYT7, LINC00293, RNU4ATAC, BPIFB9P, MCM2,
LINC02321, CARS2, LINC02141, GPI, CS, AMN1, GLT8D1, RNA5SP456, SCN4B, DOC2A, ENSG00000214900, LOC100421336, ENSG00000267360, ENSG00000245958, PIWIL2, OR11M1P, ENSG00000268061, ENSG00000236677, KLF8, LINC00616, MISO1, IFRD2, ENSG00000229349, VPS37C, TRAJ13,
C19orf25, NFS1, AC018511.2, RNU4-13P, LTBR, TXNL1, FAM20B, AGBL4, ENSG00000261326, FASTKD1, GYG1, ACSBG2, RPN2, NFE2L1, ZNF540, ZNF782, POLB, CCDC186, FAAP100, ACTR6, ZNF213, SLC43A2, NIPAL1, AC004160.1, ENSG00000259864,
ENSG00000188646, DEUP1, ENSG00000273270, CCDC171, CEBPG, SPDYC, RNU5E-4P, MIR3188, ENSG00000275948, ALDH2, STAG3L3, KRT74, TPR, MICU2, PPFIA2, HNRNPA0, DDR2, ENSG00000270024, ZNF304, NIT1, LRRC8E, ZNF212, NHERF1, R3HDM4, NUDT16L2P,
ABHD14B, WDTC1, SLC25A37, ZSWIM6, ENSG00000254762, RXRA, ZNF211, ENSG00000262587, AL353708.3, PTPA, ENSG00000267409, TUBAL3, COX7C, RIC8B, GPR157, NAT10, COMMD7, CERS5, APOO, PRADC1, ENSG00000267598, ZNF557, ENSG00000280357, P2RX4, WDR17,
ENSG00000202344, MIDN, CCDC97, AGK-DT, AL137127.1, NAP1L4, CAMK2G, B3GALNT2, HECW1-IT1, SMAD5, PRKCB, GM2AP2, OXR1, ADHFE1, ENSG00000279366, CLDN12, PCGF6, OR6C1, UQCRFS1-DT, ASB14, CCDC137P2, LINC00112, MIRLET7I, AC012358.3, PDPR,
OLFML2B, PTPRD, ENSG00000211808, RNA5SP38, ANAPC11, GABBR2, CBFA2T3, KREMEN2, COL17A1, TRIM59-IFT80, FAM218A, EHHADH, ALDH16A1, DCP1B, ENSG00000239919, AC016773.1, STEAP1B-AS1, MINDY1, PRKD3, PEAK1, TMEM145, UNC13D, LINC01744, USF3, SECISBP2,
MT-TL1, NUS1, UBE2B, ALDH1L1, ATP5MF, ENSG00000229582, EIF4G1, FAM86C1P, MIR193A, ZNF136, ENSG00000215486, ARB2A, ENSG00000259657, FLVCR2, NACC1, RNU6-2, CAMK2B, DOCK5, CLYBL, ENSG00000279114, PSMB5, NCAPH2, GORASP2, LGMN, MIR135A1,
AC008667.3, ELOC, ENSG00000233797, LINC01087, RUNDC1, NELFCD, MICOS13, ZNF564, SLC25A25, OR2L3, KIF18A, SNHG15, RNU6-911P, UBE2V1P4, ESYT1, TBL1XR1, TM7SF3, ALDH3B1, RPS10, DUS2, MEA1, CAV2, ST20-MTHFS, SVOPL, TRAPPC6B,
ZNF776, CKAP2-DT, SLC25A26, C3, MIATNB, PKN2, TRAM1, ENSG00000274121, LTO1, KRTAP21-1, CERT1, UNC93B1, RBM26-AS1, TIMM10, NKAPD1, AC010745.2, RASSF3-AS1, UBE2E3, C6orf47, HPGD, CYSRT1, DDC-AS1, ENSG00000259132, YAE1-DT, AGAP2,
U2SURP-AS1, AC011442.1, PRDM6, ENSG00000279691, DLST, LINC02593, SEC16A, NUP58, AC005229.4, VAMP2, ENSG00000253105, PHPT1, TRAV8-3, AC006270.1, OTUD5, SF3B6, LINC00173, SUPT7L, TRPC6P5, AC091965.1, RBM4, ANKRD34A, UQCRC2, TIMM8B, AC012564.1,
ENSG00000280778, BTBD2, ZNF407, IER5L, ITGB5, GARIN5A, LINC01895, PDE4D, RNU7-38P, ENSG00000166104, ENSG00000265352, AL161757.5, AC091045.1, GCSH, TOP1MT, HEBP2, ZNF706, GNB4, ELMO2, NBN, AP000786.1, SSR3, EMC7, PLEKHA5, DNASE1,
TOMM7, SNORD14, ADCY4, KCTD15, RPL32P30, KCTD2, THAP12P5, LOC100652758, ENSG00000243243, SNORA24, BCAS2, LRRC57, AC027644.3, DEFB118, DAPK3, TTLL13, CCDC74B, MAML3, HTR2B, AAK1, RAPGEF5, KCNU1, RNU6ATAC, RAB3GAP2, TET1,
ENSG00000273249, NPTN, TOX3, LGR4, ENSG00000272057, TSKU-AS1, TNFSF9, LTBP3, PPP1R21, ENSG00000230834, SLC35F6, LSM1, SLC16A5, KIFC2, PSMB6, NFATC3, NAA50, NTN4, SSR2, TIMM17B, SPN, ENSG00000253319, MTCO3P12, COL6A4P1, ENSG00000228507,
CFHR3, ZFYVE27, AMMECR1, DTX4, LINC02432, DPF1, LINGO1, ENSG00000227036, ZDHHC21, EPHA7, AC034102.7, AC254633.1, TMEM62, LINC01342, AC027801.3, MED14, UBR3, JKAMP, DORIP1, ENSG00000223485, ENSG00000144785, RAPGEFL1, MUC12-AS1, SCUBE1, PANO1,
MT-ND4L, DKC1, CEP83, AC112220.2, SNTG2-AS1, AP000919.4, LINC01609, ZNF560, HIRIP3, HOXA10, SNX19, ENSG00000269516, AC000035.1, SYNGR2, SNAPC4, ETFB, LINC00460, ENSG00000272693, MIR4706, MEIS1, ENSG00000261886, SPAG7, LOC100289230, ATP6AP1-DT, ADAMTS3,
CREBZF, CROT, NCOA1, ENSG00000233529, NMBR, THY1, TRIM69, PEX11G, AC087565.1, ENSG00000254779, SSR1, MYL6B, LINC00327, AL691482.3, ADORA1, ENSG00000212051, SCEL, TRANK1, MRPL10, ZFAND5, ENSG00000279466, ZNF432, RBM28, ENSG00000274293, LINC03009,
PRIM1, ETV6, AL137796.1, PAFAH1B1, HMBS, FAM187A, CUL4B, ZNF30, ITFG1, C9orf163, PEX2, ENSG00000233396, SETD2, LOC102723701, CCN3, ENSG00000228350, AL356488.2, FBXL15, NIPAL2, ENSG00000100101, DRC10, TNFRSF10A-DT, CUL2, AC025048.1, ANGPTL5,
CAMSAP2, ZNF169, TRIM31, CLPB, FAM120AOS, PTGES2-DT, TMED2, STRA6, ENSG00000279218, GGACT, RXYLT1, TTC27, ZNF615, INPP5B, LOC124906195, SKP1, WDR38, ZBTB9, KRTAP10-4, ENSG00000222693, PHLDA2, ENSG00000279029, PARD3B, NEPRO-AS1, AC015813.1,
ADAMTS7P4, LOC105371022, RACK1, LINC03065, ETNPPL, GEMIN7, IMPACT, ENSG00000281008, LINC00578, CHRM5, MRPL46, ENSG00000205534, GMDS-DT, VKORC1, DDX10P1, RNF213-AS1, RAD51, UBC, SLC12A9-AS1, SERPINB6, NHEG1, SKA3, FRG1-DT, MAFF, AC073062.1,
MBD1, OPTC, ARL8A, PCNA, LAMTOR1, SLPI, RPSAP6, SMIM2-AS1, ENSG00000283208, FKBP5, CKAP5, ENSG00000263884, LINC01149, TRIO, ARL6IP6, SLC12A6, CYP4F12, RDH5, NOP53, MAPRE2, MSRA, LGI4, BLZF1, ENSG00000219700, CYBA,
LOC100420325, POFUT1, TAF13, OR6C75, DNPEP-AS1, ENSG00000279696, AC106028.3, ATP23, RNF157, RPL11P3, ENSG00000111780, RNU6-968P, AC137630.3, AC007285.2, PSMA2, MIPEP, ZNF839, PHLDA1, ENSG00000264914, TMA16, RN7SKP91, SNRPB, ATP6V0E2, GTF3C4, MTND6P19,
MIR8075, SDE2, ENSG00000263293, ZMYM5, AL354726.1, DBNL, ENSG00000253549, COMMD3-BMI1, TBC1D20, HIF1AN, ATP2B4, KRTAP3-1, ENSG00000256310, C1orf52, KDM5C, FEV, SGTA, ATG9B, LSM4, PHAX, PDHA1, RNU6-1306P, PIGZ, ENSG00000231294, MIR4505,
RALBP1, SNRPD1, FBXO4, ENSG00000258256, HDAC2, RN7SKP134, TGFB2-OT1, CLCF1, MYO18B, LINC00523, KLHL25, QNG1, SEC63P2, TRPC7, PELP1, PELP1-DT, RPS3, RRAGA, PRSS51, ENSG00000274798, AC096992.2, EMC10, LRRC52-AS1, PDCD5, PPP1R3A,
ENSG00000250522, FUZ, PLD6, AC003102.1, EPC2, ENSG00000248200, CFTR, SLC7A7, OSGEP, ENSG00000267395, MIR5091, TENM3, LUC7L, CRAMP1, GPBP1, SREK1, KPNA1, CSGALNACT2, ISCA1, LINC02268, UNC80, RPL41, UBE2Q2, ABCA7, ZFYVE28,
PLK1, HUWE1, OSGEPL1, KARS1, ACY3, ERCC6L2, GIRGL, ATG3, NFASC, CKAP2, RSF1, PGAM2, ERVMER34-1, CIRBP, ZNF233, USP34, ASPG, MAP3K9-DT, CTNNA3, AC018953.1, LINC01849, LAMB1, FOXK2, CYP2C8, MAPK10,
AC020910.5, GET3, ENSG00000234076, MGST2, MRPS27, ZCCHC8, STX4, DHRS9, LPAR2, FAM135A, GRIN2B, SCOC, ENSG00000234717, RN7SK, CFAP57, PSMD7, KCNK1, FABP6, NEU1, MT1X, INHBC, EIF2S3, ENSG00000227537, RPS8P5, GRIP2,
ATP6V1F, ARL2BP, NPDC1, ENSG00000279534, PRICKLE2-DT, ANKRD9, CEBPZ, CEP43, RAPGEF3, TIE1, MYSM1, ENSG00000230955, STRAP, GOLGA4-AS1, TMEM167B-DT, FAM209A, FKBP14, PSMG2, LINC01011, STX3, UBL5P4, CEROX1, AL158847.1, ATE1, LOC124900362,
RNF39, ALLC, PCCB, PPP1R9A-AS1, PIDD1, ENSG00000213888, ID3, ENSG00000280530, CD33, PRKAG2, ENSG00000250835, Z95114.4, DOCK6, ENSG00000270492, SPECC1L-ADORA2A, PTK2B, WDR70, TAX1BP1-AS1, ENSG00000259522, FBXO30, AC108516.1, DOCK2, LAMTOR2, TSKU, ENSG00000230310,
TSPAN15, TRAK2, NR1H3, MIR4491, CD109, RNU6-613P, UBE2K, PPP2R5B, AJ003147.2, PPP6C, SEC61G-DT, ESR1, ISL1, KLHL2, EFNA1, NPM3, NWD1, AL049780.2, EPHX1, PACS1, AKAP19, RXFP1, NUCB1, ARMC5, NFKBIA,
DCBLD1, ZBTB33, PRORP, ENSG00000251298, RINL, AL390774.2, ZNF101, FOSB, GORAB, AC107074.1, AC009163.4, LYPD3, MEAK7, PRMT6, RPL7AP57, ARHGEF9, ENSG00000260992, MIR2909, CANT1, LOC101926964, PPWD1, SGCE, KRABD5, CTR9, THTPA,
CFAP97, ENSG00000272297, MYRF-AS1, ZNF639, KLHL9, MAGEB1, MIR520G, ZNF808, NTMT1, CNST, RAB33B-AS1, RNU6-120P, AL355075.3, ENSG00000225880, SCAMP1-AS1, AC073052.2, MRPS14, ACAD8, LINC00662, TRMT61A, ENSG00000119812, LOC124900435, ENSG00000279904, PDXDC2P, PCBP1-AS1,
NPTX1, ENSG00000266969, IFT140, RAN, FOXRED2, ENSG00000268784, TYRP1, AL590714.1, ENSG00000064489, ENSG00000255513, SNX6, TMEM232, ZNF414, ENSG00000258044, LINC00886, FBXO5, PPAN, ENSG00000205464, LINC01902, CD55, BANF1, EBNA1BP2, CIMIP6, RPL31P26, BOLA3-DT,
RABL6, MAF1, DCDC1, STRIP2, ABI1, IL26, EIF2D, SLC5A6, KCTD17, RBIS, AC008738.1, PNISR, POLN, NCOA4, ENSG00000227180, REL-DT, HRK, RBSN, GGA3, KRT223P, AC091062.1, DEF8, HBS1L, WRAP73, TARDBP,
KCNN2, CDK20, LINC01152, ERCC3, ANP32E, RNU7-8P, ADRA2B, EIF2B1, SNORA63B, SPACDR, VAX2, PDE7B, AP001160.3, AARS1, TRADD, ENSG00000261423, ENSG00000250331, SCARNA14, AC004241.3, ATP6V1B1-AS1, ZC3H7B, PER3, ENSG00000241990, USP15, AC015813.4,
AC010761.2, FZD7, POLR2J4, ATG4A, GRM2, MRPS7, SAMD4A, ENSG00000224117, ENSG00000255439, DLG4, POLD2, LOC124900313, CRADD, KLHL21, NAT1, AC073342.2, STX12, RRP9, AC011445.2, GPALPP1, USP28, TH, ZNF382, CASC3, RNU6-450P,
RPS21, SREBF1, HAO2-IT1, SERPINA1, TSPEAR-AS1, TAS2R1, AVPI1, STXBP4, TDRD10, CKS1B, ARHGAP4, SLC9A8, RPL34P28, AC027682.5, SDHAF3, MIR4498, SLC75A1, NPIPB2, MTIF3, NDUFA12, FOXA1, SEH1L, TMEM238L, PIGY, ENSG00000242507,
COL14A1, FTCD, DGKE, C17orf58, SPATS2L, AHCTF1, WFIKKN1, AC091564.2, VPS26C, ARAP3, MIR378H, BMP2K, RNU6-185P, CHD9NB, SDC4, AC026726.1, CIB4, SEL1L, NSUN5, ENSG00000279531, SEMA4C, USP42, ASS1P1, SLC8A2, PREPL,
ATP5PD, PHLDB1, OGG1, ENSG00000224897, CD302, PFN5P, TIGD7, ENSG00000272741, ADCY1, SSPN, DAD1, BBS7-DT, KHDRBS1, GPR137C, ENSG00000279098, SLC52A2, LNP1, CCNB3, ENSG00000267385, B3GNT3, AC090510.2, OR52E2, SH3BP5, CXADR, RBM33,
ENSG00000232504, CCDC106, POU2F2, ALG5, ENSG00000260209, DNAJC17, FBXO45, MDM2, SYNRG, TNRC18, UNC119, AFF4-DT, PON2, BCAP29, NEU3, HTATSF1, POLE, GREB1L-DT, ERLIN2, ZNF770, SRP14P3, ENSG00000228015, ENSG00000256514, TRAF4, STAM2,
SRP14, ZNF337-AS1, TRAPPC10, SCN8A, PCNX2, UBE2L3, SMG6, AP006219.1, ATOX1, PTPMT1, DDX21, SLC25A33, ENSG00000234685, POLE4, IGSF11, CCDC175, TMEM64, UNC5CL, ENSG00000196951, PHB1, NPHP1, ENSG00000215440, SDHAP1, PGGHG, ENSG00000281311,
LSM12, ENSG00000145391, VDAC3, ACTR1A, IFI27L1, AC106745.1, SNAPC3, PLXND1, UQCC5, HINFP, ZNF436-AS1, DAGLA, RASGRP1, TGIF1, ATG101, ENSG00000115239, SEC24D, EIF4BP4, MSRB2, LRPPRC, CDAN1, GTF2IP4, G3BP2, PCNAP4, ANKS1A,
ENSG00000220725, RPGRIP1, BNIP3P16, ENSG00000224311, ZNF268, WDR73, OS9, RASSF8-AS1, LOC124900260, ZBTB14, FAM81A, ENSG00000230258, SCRT2, TMSB4X, WASL-DT, RNF126, CBX4, ASIC5, ENSG00000280426, SERINC1, LINC00604, AP004609.3, GAD1, MYRIP, VAMP4,
RPP30, MYL12B, C6orf163, BET1, TMEM144, CMBL, RNVU1-2, ENSG00000254286, ENSG00000226472, CLDND1-AS1, PIN1, WNT9B, ZNF724, RGS14, S100Z, CCM2, Telomerase-vert, DCAF6, Z97653.1, SYS1-DBNDD2, ENSG00000236386, UBL3, ANKRD22, PIAS3, SAMD4B,
AL031767.1, VXN, CARD8, CASZ1, AP003419.2, C6orf132, DUSP28, MRPL21, AC104534.1, RPS17P6, UBE2L5, SAMM50, COA5, ENSG00000267422, ZNF189, CYTH3, RNA5SP155, NOTCH1, ENTPD1, FRG1, ZNF423, ZDHHC14, SLX4, RNU6-508P, ZNF7,
REV1, STXBP5L, NDUFB9P3, C16orf46, ENSG00000228327, NUDT14, CD8A, MIMS1, PTCH1, ENSG00000254973, ENSG00000249761, FNDC3A, FAM193B, WDR24, RORA-AS2, ENSG00000249311, CAMK2A, DTWD2, ITPR1, ENSG00000282988, ENSG00000267852, IKZF2, LINC01607, RNU7-153P, VILL,
ENSG00000273796, FDX2, HHLA2, EVPL, RNU6ATAC11P, RAB22A, RTBDN, ATP11A, DNAJC13, DPH1, PPIL1, YBX3, ACOT7, UBN1, FZD9, GTF3C5, AC015871.4, CHURC1, UFC1, FILIP1L, CPSF7, LINC01484, LITATS1, NUMBL, AC008734.2,
BCL2, PARD6G, ENSG00000279491, CEP250, IGDCC4, LINC00240, NDUFB6, MB, MIR2054, TXN, ZNF56P, ENSG00000176124, DSCAML1, RELB, EXOG, RPL10P9, FLNC-AS1, BCRP2, EVI5L, TOR2A, TANGO6, TMEM94, BTG2, GRK6, ENSG00000267952,
SFT2D3, AC024575.1, AC011466.1, USP37, BOD1, AC023034.2, HNRNPCP6, LAMC1, ZZZ3, TTC32, MIEN1, TMC7, ARL16, LINC02175, LRCH4, RNU6-1294P, LYPD6, RPL22L1, ENSG00000283023, PPP2R3B, DPM3, SLC44A1, POC1B-GALNT4, OCLN, DEPDC4,
MAT2A, ABI2, TMEM17, TANK, H2BC21, KDM6B, ENSG00000259164, YY1AP1, AC010654.1, ENSG00000259799, TCOF1, PPP3CB-AS1, EEF2KMT, STK38, ILK, GM2A, EPHX3, PATL1-DT, HEPH, C4orf33, HBP1, AC026202.3, ENSG00000273155, BABAM2, FBXL5,
STAG3, MTHFD2, TLL2, RNA5SP224, HK2-DT, ZNF511-PRAP1, MAIP1, RFX1, RAB3IP-DT, PEX1, ST6GALNAC6, PRMT5, B4GALT7, ENSG00000234690, BCAS3-AS1, ZMYM4, CLUH, NKRF, SH3GLB1, PPFIA3, ENSG00000266929, SMG1P1, HYI-AS1, ST3GAL3, SLC41A1,
AK3, MIR591, MMACHC, COX11, DUSP11, AC026458.2, SNORD18A, SLC30A9, LY6G5C, SDAD1P1, ENSG00000223503, RICTOR, CARD8-AS1, LARS1, TMEM141, TSC2, ENSG00000278987, SLC8B1, BCR, GINS3, OR51E1, CHRM3, SLC25A24, MAP1LC3B, SPPL3,
PAICS, ENSG00000249996, TBC1D9B, BMS1, ENSG00000215154, NUDT17, IGLV3-7, PSME4, MET, PABPN1, NEK1, AL133299.1, FAM234B, AC114956.3, MBOAT2, PTPRM, EDRF1, ENSG00000277460, AL049777.1, FIBP, ERBB3, AL133410.1, ENSG00000254732, IGF1R, AC022098.4,
PPP1R1AP1, TSGA10, ZNF251, MRFAP1L2, ENSG00000272277, PUM1, SYF2, ENSG00000216324, SLC4A7, TRIM52, PKP4, MIR6821, LINC01518, METTL27, NR6A1, BFAR, GARNL3, B3GAT1, EYA1, ENSG00000253227, FHL3, ARPC1B, TAF9, ABCB8, TOMM20L,
LYSMD3, SEC31A, NDUFA6-DT, H2AC15, CRTAP, ENSG00000263020, ASPNAT, ENSG00000270607, TPRN, MIR152, PRELID3A, MIR4538, MIR6775, RPS6KB1, DNAJA2, AC034102.3, CCNI2, SLC2A3, RNF139-DT, AP4B1, ENSG00000249740, AP003419.3, RTRAF, H4C1, MIR378D2HG,
AC245748.3, CSK, MIR4681, MIR4466, HSPA4L, SLC7A2, DHX16, LIX1L-AS1, ENSG00000253564, ZNF91, RRM1, AL360267.1, SEMA3F, HESX1, ZNF324, IGFL4, SF3B2, LRWD1, MTHFD2L, ENSG00000205971, RPS20P29, FYN, PSMD14-DT, AKIRIN1, AC112211.1,
XPO7, ENSG00000260170, PCIF1, ZSCAN5A-AS1, FANCM, MIR7155, ENSG00000242244, ENSG00000258033, UBE2S, PARVB, ECE2, GZF1, CEP290, SYN1, EIF4EBP1, TBC1D24, FAM114A2, SHOX2, LINC00964, AL022313.2, ENSG00000251638, FAM185A, ENSG00000225727, MAD1L1, NDUFA9,
DDX5, LARP1B, ADH1B, ENSG00000249673, WDR83OS, TFAP2A, AC092941.2, AC027315.1, ENSG00000255533, SCAMP4, CFAP100, EFNA4-EFNA3, AAAS, PTK6, LOC100507053, ENSG00000262518, ENSG00000279283, USP38-DT, RNU4-92P, RBL1, CASP7, IFT56, GPR35, TRGV9, EIF4H,
MTUS2, ENSG00000221514, RNF214, NAT2, MIR429, PEX39, PCM1, RNF187, SERPINB9, C1orf159, AL136298.1, RABL2B, CEACAMP7, ERP29, KIAA0825, CLHC1, KLHL12, NUBP2, PIK3C3, SMYD4, SLC17A6, ENSG00000270084, CHKA, AKTIP, MME,
EPB41L1, LINC00667, ZNF133, PPP1R8, SMARCD2, ANAPC16, AC010745.3, PICART1, ANKRD35, RBM5, RNF114, DBNDD2, CLTB, MROH1, DYNC1LI1, AMIGO2, TMEM198, SLC14A1, ATP5MK, DGUOK-AS1, RNA5SP346, USP53, MORN2, CITED2, MRPS34,
DBP, CCNJL, UGGT2, INPP5D, NUDT16L1, AC025465.3, CCT4, ENSG00000277444, WDR62, CEMIP, MATCAP1, LRRC71, RNF111, LINC01919, MS4A6A, GAPDHP16, JPH1, RGS17, CPT1B, ELOVL7, ZNF213-AS1, NOLC1, RARG, CDK19, ENSG00000229970,
FAM3C, ENSG00000224776, RUSF1, MEAF6, INKA1, ENSG00000257288, RSC1A1, LRRC42, ENSG00000259635, RFC1, ENSG00000261220, NDRG4, SERTAD1, FMNL1-AS1, AL360013.2, ZNF25, LOXL3, ENSG00000267325, FRMD3, TRIOBP, MIR6815, SAPCD2, EEF1D, AAMDC, ERVK3-1,
SNORA7A, RILPL2, MCM8-AS1, AC106874.1, CDKL1, APBA2, GALK2, CYP4X1, METTL2B, RN7SL181P, CYP2B6, SNHG19, ACSL5, CYP2J2, FKTN, LOC124900307, ZNF318, AHCYL2, PCBP4, MPDZ, MIR5707, VLDLR-AS1, EPS15, IGLV9-49, SF3B5,
ENSG00000275198, SNRNP40, PDIA3, NPAS4, CCDC18, FAM47E-STBD1, USE1, FHL1P1, ESR2, TNFRSF21, GADD45G, CTHRC1, ARL5A, KEL, ITGA2B, YBX1P7, FTX, TRBV7-4, GNMT, TBC1D8-AS1, LYRM1, PSEN1, SLC38A1, RN7SKP152, DPPA3P3,
TMEM126B, LOC105370532, ENSG00000237784, INTS10, TMEM129, BATF, AC123912.2, ENSG00000177447, RAPGEF6, RNU6-102P, PNMA1, ENSG00000230191, PTPRE, RPL21P95, ZNF649-AS1, ENSG00000280194, ANKRD36BP2, MLLT10, ADO, RMDN1, SLC41A3-AS1, ENSG00000281348, WAPL-DT, RFX7, FLT3LG,
AC004706.1, TXNDC12, ARV1, ATP5PO, UGT2A3, TARBP2, ZDHHC6, SEPHS1, TMEM130, PLEKHO1, CRACD, CDH22, TEX2, ENSG00000229931, RAB2A, AC007375.3, LOC100128362, BIRC5, ENSG00000164053, NFKB2, NADSYN1, LINC01353, RN7SL677P, MT-ND3, ZNF594-DT,
COL1A1, DEPDC5, CEP57L1, TLN2, SH2D6, CKLF, DYNLL2-DT, PSMB3, ANKRD2, LINC02620, SHC4, RNF168, AC023347.1, ACOX3, BRD10, DNAJC11, PROM2, ENSG00000223508, COA1, TEX14, MIR106B, ENSG00000278958, AHCY, KLHL14, NECTIN3,
HUS1, PDGFA-DT, ENSG00000216775, CLASP1, RAET1E, SAP30L-AS1, NAA16, NAA15, HPSE, HMGN1P15, RPL34P12, PNO1, CXCL16, SMAP2, ENSG00000253262, CNIH3, SAP18P1, AC015911.9, ATF6B, AMBN, ERICH1, TXNRD1, RABGAP1L-DT, PTOV1-AS1, MACROD1,
HEXA-AS1, DHODH, EEF2, RASGRP2, CRYBG1-AS1, TTC39C, PEG10, RNY4P3, SLC25A6, ZSCAN18, ENSG00000223948, LGI3, C18orf32, TSACC, PXDNL, MED22, PBLD, APOBEC3AP1, SPATA2, ENSG00000167774, WWC3, ACAD10, TUT1, ZNF654, ABCB11,
ANKRD44-AS1, GFI1, AP1G2, LOC107986375, AC114803.1, AC016257.1, CT45A10, HOXA11-AS, ZNF730, SMIM10L1, NEUROD2, NOC2L, ENSG00000260352, MALRD1, SLC39A9, ERICH6, GABARAPL2, SELL, PLEKHA1, GRM3, HERPUD2-AS1, DLX4, LIX1L, RNVU1-1, FAM221B,
NDUFS8, ADPGK-AS1, NFKBIE, CNOT12, LINC01909, CXCL13, ENSG00000257155, MAP3K21, LOC124904332, JADE1, ENSG00000270775, PSMC2, FZD3, MTCL2, RNA5SP51, CTDNEP1, TCF7L2, PIGU, CNBP, ENSG00000253079, EHBP1, FAM171A2, AKR1C4, USO1, SNX24,
LINC02430, ENSG00000280057, ECEL1, DR1, PCMT1, DCUN1D4, AC087392.5, CDS1, PIGH, B3GNT2, ENSG00000280272, AP003068.1, SNX4, AL121761.1, ERP27, NUFIP1, AP001178.1, NEUROD4, ZNF627, RN7SL778P, CDK7, LOC105373888, TFF1, LOC124904380, LINC00910,
RASSF1, ENSG00000280189, DRG1, LAMTOR4, RNU7-195P, WFDC3, C4orf46, LOC339966, FKBP9, CCDC88C, EAPP, MARCHF10, LINC01322, LOC124900425, YOD1, AKAP2, HOXA11, ENSG00000264431, AC133550.3, FAF2P1, HAUS5, TP53BP2, SF3A2, LOC124900180, FOXP1,
CMC4, C5AR2, PLIN3, GRM7-AS3, ENSG00000266050, LOC100288637, ENSG00000254399, LEPROT, ENSG00000226536, AC023158.2, HFE, PARL, AL008635.1, BFSP1, FGFR1OP2, ANTKMT, ISCA2, RNF167, NOP56, DUSP19, MRPS11, SFTA1P, AL592430.2, AC100778.3, SLC25A51,
PPIC, AC084357.2, CREBRF, RPL21P9, ARPC5L, RNU6-1233P, LUCAT1, ZAR1L, ANKRD31, PFAS, AC139149.1, TMSB10, TGDS, BSPRY, TSNAX-DISC1, APOL2, TMEM69, ENSG00000276302, TPRG1, MIR181D, ACE, KCNJ11, NMD3, CTSD, PLCD1,
CORO7, AL138762.1, LRRCC1, ENSG00000228616, PHF6, PDLIM5, CUEDC2, SPIN1, PRR15L, ANKRD20A5P, DHX34, ENSG00000228380, MIR372, MED24, TMEM182, NXT2, ENSG00000270304, ZBTB25, OR5BC1P, APC, ZNF669, ICAM2, MIR616, ENSG00000272865, LINC01117,
SAFB, FOLR2, KCTD14, ENSG00000205794, ZNF75A, RN7SL824P, ITGA9, LURAP1L-AS1, ENSG00000232412, LINC03013, SLC1A4, TRBV3-1, ADAM29, NAT9, MIR194-2HG, ENSG00000283321, ENSG00000229947, AP3B1, PRPH, TOR3A, CENPBD1P, SLC22A8, PARD6B, GEN1, AC133552.5,
AC105031.2, ENSG00000266904, AC017104.1, XNDC1N, GRM4, MARCHF8, MICAL1, PFKFB2, AC126696.1, AP2B1, FRMD5, SBK2, TAX1BP3, ENSG00000279567, AL596094.1, TMEM205, TPRKB, AL606491.1, UQCC1, CTNNA1, ENSG00000233716, MIR320A, CARF, CTSS, VPS13C,
SRCAP-AS1, GPR146, PER2, ALG2, RPL19P3, LINC01558, MTHFR, ENSG00000269637, APLF, TPRKBP2, C19orf47, SOX12, CSTF2, PRR5, ENSG00000277066, NIPA1, KCTD16, EIF4A1, PLAGL1, PALB2, ZEB2, ZC3H3, LOC400627, SH2D5, STRIP1,
MIR3646, ALKBH8, PHIP, PPP2R5E, AC009387.1, ENSG00000269859, CNPY1, SANBR, SPAST, ENSG00000145979, POU3F2, AL353708.1, LINC01431, CD63, ENSG00000268849, STEAP3, RMRP, PDSS2, SERGEF, COG3, ENSG00000250642, ENSG00000255749, PAXBP1, Metazoa_SRP, COX15
